# pank3

Organism: Homo sapiens
Source: Harmonizome dataset GeneRIF Biological Term Annotations
Set type: biological term
Association: gene-biological term associations from literature-supported statements describing functions of genes
Measurement: association by literature curation

pantothenate kinase 3. This gene encodes a protein belonging to the pantothenate kinase family. Pantothenate kinase is a key regulatory enzyme in the biosynthesis of coenzyme A (CoA) in bacteria and mammalian cells. It catalyzes the first committed step in the universal biosynthetic pathway leading to CoA and is itself subject to regulation through feedback inhibition by CoA. This family member is expressed most abundantly in the liver. [provided by RefSeq, Jul 2008] (NCBI Entrez Gene Database, 79646)

Genes (3):
PANK1, PANK2, PANK3
